Disease: retinitis pigmentosa 58
Species: Mus musculus
Database: Alliance of Genome Resources disease annotations
Description: A retinitis pigmentosa that has material basis in mutation in the ZNF513 gene on chromosome 2p23.
Identifier: DOID:0110362
Synonyms: RP58; ZNF513-RELATED CONDITION
Parent terms: is a retinitis pigmentosa
Evidence codes: IEA electronic annotation

Associated genes (1):
- Zfp513 (zinc finger protein 513): implicated via orthology, IEA based on ZNF513 (Hsa)
